Disease: Bardet-Biedl syndrome 19
Species: Homo sapiens
Database: Rat Genome Database disease ontology annotations
Description: A Bardet-Biedl syndrome that has material basis in homozygous mutation in the IFT27 gene on chromosome 22q12.
Identifier: DOID:0110141
Synonyms: BBS19; IFT27-RELATED CONDITION; IFT27-RELATED DISORDERS
Parent terms: is a Bardet-Biedl syndrome
Evidence codes: IAGP association of genotype and phenotype

Genes annotated directly (1):
- IFT27 (intraflagellar transport 27): IAGP from ClinVar; IAGP from OMIM; IAGP from ClinVar PMID:24488770; 1 more
